GO0007020 microtubule nucleation
Mus musculus, miEAA, miRWalk GO mature

microRNAs (2):
- mmu-miR-223-3p
- mmu-miR-9-5p
